# respiratory tube development

Organism: Mus musculus
Source: miEAA, miRPathDB GO Biological process mature

microRNAs (2):
- mmu-miR-141-3p
- mmu-miR-200a-3p
